Organism: Rattus norvegicus
Source: miEAA, GO Annotations indirect mature

microRNAs (1):
- rno-miR-195-5p

microRNA set: negative regulation of low-density lipoprotein receptor activity (GO:1905598)
